Organism: Homo sapiens
Source: TISSUES (Jensen lab), knowledge channel; confidence from 1 to 5
Aspect: BrendaTissueOBO

Genes annotated directly: confidence 4, UniProtKB-RC (42):
ALOX15 PRSS21 SNAP23 STX4 HCAR3 SLURP1 MMP8 LCN2 GCH1 VNN3P MMP9 S100A12 SELPLG PRTN3 FPR2 CXCL8 CDC42 ELANE ARHGDIA S100A8 SIGLEC8 TREM1 SMAP2 CTSG CD164
BLTP1 CXCR4 PEAK3 VNN2 TNFSF13B AZU1 RAC2 FIP1L1 PTAFR PDGFRA TNFRSF1A SIRPB1 HRH4 H3BML4_HUMAN GAB3 PLBD1 GCA

Term: granulocyte
A polymorphonuclear white blood cell with granule-containingcytoplasm. In humans the granulocytes are also classified as polymorphonuclear leucocytes and are subdivided according to the staining properties of the granules into eosinophils, basophils and neutrophils, some invertebrate blood cells are also referred to, not very helpfully, as granulocytes.
Identifier: BTO:0000539
Parent terms: is a leukocyte
Child terms with annotated genes: neutrophil (31); eosinophil (7)
